# isolated ectopia lentis

Organism: Homo sapiens
Source: GenCC gene-disease validity submissions

Genes (2):
- ADAMTSL4 (ADAMTS like 4): supportive (autosomal dominant, Orphanet)
- FBN1 (fibrillin 1): supportive (autosomal dominant, Orphanet)

Identifier: MONDO:0015998
